Organism: Homo sapiens
Source: miEAA, miRTarBase mature

microRNAs (10):
- hsa-miR-6886-3p
- hsa-miR-4436b-5p
- hsa-miR-5088-3p
- hsa-miR-129-1-3p
- hsa-miR-577
- hsa-miR-519e-5p
- hsa-miR-330-3p
- hsa-miR-515-5p
- hsa-miR-4662a-3p
- hsa-miR-129-2-3p

microRNA set: ZNF648
